Phenotype: type I bouton
Species: Drosophila melanogaster
Database: FlyBase phenotype annotations (phenotypic class, or the anatomical structure affected)
Description: Bouton that displays the largest presynaptic swellings. There are two subtypes, one with bigger boutons (type Ib) and another with smaller (type Is). Type I boutons are glutamatergic.
Identifier: FBbt:00005839
Parent terms: is a NMJ bouton

Genes whose perturbation gives this phenotype (27):
- Adar (Adenosine deaminase acting on RNA): Adar<5G1> PMID:22037499
- Cln7 (Cln7): Cln7<36H> (third instar larval stage) PMID:31666534; Cln7<84D> (third instar larval stage) PMID:31666534
- cmpy (crimpy): cmpy<Δ8> (third instar larval stage) PMID:21750037; cmpy<Δ8> (increased number, third instar larval stage) PMID:21750037
- Dscam1 (Down syndrome cell adhesion molecule 1): Dscam1<+t73.3> (larval stage) PMID:29196216
- Eaat1 (Excitatory amino acid transporter 1): Eaat1<hypo> (larval stage) PMID:31318331
- Fmr1 (Fragile X messenger ribonucleoprotein 1): Fmr1<Δ50M> (third instar larval stage) PMID:24046358; Fmr1<unspecified> (increased number) PMID:17194772; Fmr1<3> (increased number, third instar larval stage) PMID:20463240; 3 more
- foxo (forkhead box, sub-group O): foxo<21> (increased number) PMID:22312004; foxo<Δ2> PMID:22312004
- Frq2 (Frequenin 2): Frq2<V7> PMID:17970740
- Fsn (F-box synaptic protein): Fsn<f06595> (increased number, third instar larval stage) PMID:17697379
- lap (like-AP180): lap<1> (third instar larval stage) PMID:12451127
- mGluR (metabotropic Glutamate Receptor): mGluR<112b> PMID:15483129
- Neto (Neuropilin and tolloid-like): Neto<109> (third instar larval stage) PMID:22499592
- Octbeta1R (Octopamine beta1 receptor): Octβ1R<1> (increased number, third instar larval stage) PMID:22553037
- Octbeta2R (Octopamine beta2 receptor): Octβ2R<f05679> (third instar larval stage) PMID:21186359
- Pgk (Phosphoglycerate kinase): Pgk<nubian> PMID:15140922
- Rab3 (Rab3): Rab3<rup> (larval stage) PMID:38086519
- Ras85D (Ras oncogene at 85D): Ras85D<05703> PMID:11923414
- rg (rugose): rg<γ8> PMID:26100104; rg<γ9> PMID:26100104; rg<γ11> PMID:26100104; 10 more
- Rtnl1 (Reticulon-like1): Rtnl1<18> (increased number, larval stage) PMID:36952540; Rtnl1<18> (larval stage) PMID:36952540; Rtnl1<1.W> (larval stage) PMID:36952540
- scrib (scribble): scrib<673> (larval stage) PMID:12151526
- spict (spichthyin): spict<mut> PMID:17220882
- Syp (Syncrip): Syp<e00286> (increased number, third instar larval stage) PMID:25171822
- Tak1 (TGF-beta activated kinase 1): Tak1<179> (third instar larval stage) PMID:30344041; Tak1<2> (third instar larval stage) PMID:30344041
- Tbh (Tyramine beta hydroxylase): Tbh<nM18> (third instar larval stage) PMID:21186359
- TBPH (TAR DNA-binding protein-43 homolog): TBPH<Δ23> (third instar larval stage) PMID:19379745; TBPH<Δ142> (third instar larval stage) PMID:19379745
- tnc (tenectin): tnc<EY03355> (larval stage) PMID:29901439
- Vap33 (VAMP-associated protein 33kDa): Vap33<G0231> (larval stage) PMID:28846707
